Organism: Homo sapiens
Source: Enrichr
Each entry lists genes taking part in a curated pathway.

Disinhibition Of SNARE Formation R-HSA-114516: PRKCG, STXBP3, PRKCB, PRKCA, STX4
Dopamine Receptors R-HSA-390651: DRD1, DRD2, DRD3, DRD4, DRD5
Drug-mediated Inhibition Of CDK4/CDK6 Activity R-HSA-9754119: CCND3, CDK6, CCND2, CCND1, CDK4
EGFR Transactivation By Gastrin R-HSA-2179392: NRAS, MMP3, HRAS, PRKCA, GRB2, HBEGF, EGFR, SOS1
Entry Of Influenza Virion Into Host Cell Via Endocytosis R-HSA-168275: BLOC1S6, XK, PBRM1, CLTC, CLTA, GNL3
Erythrocytes Take Up Oxygen And Release Carbon Dioxide R-HSA-1247673: CA2, MINDY4, CA1, CA4, HBA1, SLC4A1, RHAG
Erythropoietin Activates Phospholipase C Gamma (PLCG) R-HSA-9027277: LYN, IRS2, PLCG1, PLCG2, EPOR, EPX, JAK2
Erythropoietin Activates STAT5 R-HSA-9027283: STAT5B, LYN, IRS2, EPOR, EPX, STAT5A, JAK2
Estrogen Biosynthesis R-HSA-193144: HSD17B1, HSD17B2, AKR1B15, HSD17B14, HSD17B11, CYP19A1
Estrogen-stimulated Signaling Thru PRKCZ R-HSA-9634635: NRAS, PRKCZ, PDPK1, MAPK1, HRAS
Extrinsic Pathway Of Fibrin Clot Formation R-HSA-140834: F7, FAM110A, F9, F3, TFPI
FBXW7 Mutants And NOTCH1 In Cancer R-HSA-2644605: NOTCH1, FBXW7, CUL1, RBX1, SKP1
FGFR1b Ligand Binding And Activation R-HSA-190370: FGFR1, FGF10, FGF1, FGF3, FGF13, FGF22
FGFR3b Ligand Binding And Activation R-HSA-190371: FGF18, FGF17, FGF8, FGF9, FGF20, FGF1, FGFR3
FLT3 Signaling By CBL Mutants R-HSA-9706377: UBC, FLT3, UBB, FLT3LG, UBA52, CBL, RPS27A
FLT3 Signaling Thru SRC Family Kinases R-HSA-9706374: LCK, FLT3, SYK, FLT3LG, FYN, HCK
FasL/ CD95L Signaling R-HSA-75157: CASP8, FASN, CASP10, FADD, FASLG
Fatty Acids Bound To GPR40 (FFAR1) Regulate Insulin Secretion R-HSA-434316: GNA14, GNA15, FFAR1, GNA11, GNAQ, PLCB2, PLCB3, PLCB1
Fibronectin Matrix Formation R-HSA-1566977: ITGB1, CEACAM1, ITGA5, CEACAM8, CEACAM6, FN1
Ficolins Bind To Repetitive Carbohydrate Structures On Target Cell Surface R-HSA-2855086: FCN2, FCN3, MASP1, MASP2, FCN1
Formation Of Editosome R-HSA-75094: APOBEC2, APOBEC1, APOBEC4, APOBEC3H, APOBEC3A_B, A1CF, APOBEC3B, APOBEC3C
Formation Of Xylulose-5-Phosphate R-HSA-5661270: DCXR, CRYL1, AKR1A1, SORD, XYLB
Formyl Peptide Receptors Bind Formyl Peptides And Many Other Ligands R-HSA-444473: APP, ANXA1, HEBP1, CCL23, SAA2, FPR2, FPR1, FPR3
Free Fatty Acid Receptors R-HSA-444209: FFAR1, GPR31, FFAR4, FFAR3, FFAR2
Fructose Catabolism R-HSA-70350: ALDH1A1, TKFC, GLYCTK, KHK, ALDOB
Fructose Metabolism R-HSA-5652084: ALDH1A1, TKFC, GLYCTK, AKR1B1, SORD, KHK, ALDOB
G2 Phase R-HSA-68911: CCNA2, CCNA1, E2F1, CDK2, E2F3
G2/M DNA Replication Checkpoint R-HSA-69478: WEE1, CCNB2, CCNB1, CDK1, PKMYT1
GDP-fucose Biosynthesis R-HSA-6787639: SLC35C1, FCSK, GMDS, FPGT, FUOM, GFUS
GLI Proteins Bind Promoters Of Hh Responsive Genes To Promote Transcription R-HSA-5635851: BOC, PTCH2, HHIP, PTCH1, GLI2, GLI1, GLI3
GRB7 Events In ERBB2 Signaling R-HSA-1306955: ERBB2, ERBB3, NRG1, NRG2, GRB7
Gain-of-function MRAS Complexes Activate RAF Signaling R-HSA-9726842: PPP1CC, MRAS, YWHAB, BRAF, ARAF, SHOC2, RNASE3, PPP1CB
Glycerophospholipid Catabolism R-HSA-6814848: GDPD1, GDE1, GDPD3, PNPLA6, PNPLA7, GDPD5, ENPP6
HDL Assembly R-HSA-8963896: PRKACG, ABCA1, BMP1, APOA1, ZDHHC8, PRKCA, PRKACB
HDL Clearance R-HSA-8964011: AMN, CUBN, APOA1, HDLBP, SCARB1
Highly Sodium Permeable Postsynaptic Acetylcholine Nicotinic Receptors R-HSA-629587: CHRND, CHRNB2, CHRNE, CHRNA4, CHRNA3, CHRNB4, CHRNG
Histidine Catabolism R-HSA-70921: HAL, AMDHD1, CARNS1, UROC1, HECA, CARNMT1, HNMT, FTCD
IRF3 Mediated Activation Of Type 1 IFN R-HSA-1606341: ZBP1, TBK1, IRF3, NLRP4, DTX4
IRS Activation R-HSA-74713: INSR, IRS1, IRS2, GRB10, INS
IkBA Variant Leads To EDA-ID R-HSA-5603029: IKBKB, NFKBIA, RELA, CHUK, IKBKG, NFKB1, NFKB2

Collection: Reactome 2022
